Organism: Homo sapiens
Source: Harmonizome dataset CTD Gene-Chemical Interactions
Set type: chemical
Association: gene-chemical associations by manual literature curation
Measurement: association by literature curation

Genes (14):
CYB5A CYP1A1 CYP1A2 CYP1B1 CYP2A6 CYP2B6 CYP2C19 CYP2C8 CYP2C9 CYP2D6 CYP2E1 CYP3A4 NQO1 POR

Gene list: 1-phenylazo-2-naphthol
Link: http://ctdbase.org/detail.go?type=chem&acc=C024336
